# cerebral cortex development

Organism: Bos taurus
Source: Gene Ontology annotations
Aspect: biological process
Evidence codes: IEA electronic annotation; ISS sequence or structural similarity

The progression of the cerebral cortex over time from its initial formation until its mature state. The cerebral cortex is the outer layered region of the telencephalon.

Genes annotated directly (3):
- AKIRIN2 (akirin 2): involved in, ISS
- COL3A1 (collagen type III alpha 1 chain): involved in, ISS
- MGARP (mitochondria localized glutamic acid rich protein): involved in, ISS

Genes annotated directly: involved in, IEA (18):
- BLOC1S2 (biogenesis of lysosomal organelles complex 1 subunit 2)
- NTRK2 (neurotrophic receptor tyrosine kinase 2)
- SMC2 (structural maintenance of chromosomes 2)
- KIF26A (kinesin family member 26A)
- TUBA1A (tubulin, alpha 1a)
- WDR62 (WD repeat domain 62)
- NDE1 (nudE neurodevelopment protein 1)
- NCAPG2 (non-SMC condensin II complex subunit G2)
- TBR1 (T-box brain transcription factor 1)
- FAT4 (FAT atypical cadherin 4)
- TRAPPC9 (trafficking protein particle complex subunit 9)
- CNTNAP2 (contactin associated protein 2)
- NARS1 (asparaginyl-tRNA synthetase 1)
- NPY (neuropeptide Y)
- KIF14 (kinesin family member 14)
- SMC4 (structural maintenance of chromosomes 4)
- MCPH1 (microcephalin 1)
- PAFAH1B1 (platelet activating factor acetylhydrolase 1b regulatory subunit 1)

Further genes annotated to more specific terms (14):
- HTR6 (5-hydroxytryptamine receptor 6)
- CDK5R1 (cyclin dependent kinase 5 regulatory subunit 1)
- ADGRG1 (adhesion G protein-coupled receptor G1)
- DAB2IP (DAB2 interacting protein)
- SUN2 (Sad1 and UNC84 domain containing 2)
- GSK3B (glycogen synthase kinase 3 beta)
- LAMB1 (laminin subunit beta 1)
- DIXDC1 (DIX domain containing 1)
- EFHC1 (EF-hand domain containing 1)
- RTN4 (reticulon 4)
- SRGAP2 (SLIT-ROBO Rho GTPase activating protein 2)
- MBOAT7 (membrane bound O-acyltransferase domain containing 7)
- RELN (reelin)
- NDEL1 (nudE neurodevelopment protein 1 like 1)

Identifier: GO:0021987
Parent terms: is a animal gross anatomical part developmental process; part of pallium development
Child terms with annotated genes: cerebral cortex cell migration (13); superior temporal gyrus development (2)
